Gene list: TCFL5 human tf ARCHS4 coexpression
Species: Homo sapiens
Database: Enrichr library ARCHS4 TFs Coexp
Set type: genes whose expression correlates most with the named gene across public RNA-seq samples
Resource: http://amp.pharm.mssm.edu/archs4

Genes (299):
AARS1, ABCA2, ABL1, AC007679.4, ACMSD, ADIPOR2, AGGF1P8, AHCY, AKR1B1P7, AKT1, ALYREF, ANLN, ANOS2P, AP1S1, APH1A, ASIC3, ATAD2, ATAD3A, ATP2C1, B3GALNT2, B4GALT2, BLTP2, BRIP1, CAD, CASS4,
CBX1P3, CCDC9B, CCT3, CCT5, CDC25A, CDC6, CDCA5, CDK18, CDK2, CDK2AP1, CDT1, CDYL, CENPB, CEP164, CH17-39B16.2, CHAF1A, CHCHD4P5, CIT, CLEC19A, CLTC, CNTNAP3P1, COL9A3, COP1, CPNE4, CRK,
CSDE1, CSE1L, CSPG4P11, CTC-303L1.1, CTD-3141N22.1, CTNNAL1, CTPS1, CYP4F25P, CYP4F32P, CYP4F35P, DDB1, DDI2, DDX23, DNAJB2, DNAJB3P, DNAJB5P1, DOK5, DPY19L1, DPY19L1P2, DROSHA, DVL1, DZIP1, EEF1A1P3, EEF1A2, EEF2,
EIF3B, EIF4G1, ENTR1, EP400P1, EPHB4, ERF, FAM20B, FAM89A, FANCG, FBF1, FBXL19, FBXL7, FBXW10B, FCF1P2, FKBP4, FOXM1, FRMD8P1, FTH1P20, FUBP3, GANAB, GCN1, GPR148, GS1-44D20.1, GSTA7P, GTF3C1,
H2AC25, H2AX, HADHAP1, HCN2, HDGF, HEATR1, HMGN1P24, HNRNPL, HNRNPUL1, HOMER1, HOXA11, HSPE1P13, IL17REL, INCENP, INPPL1, IP6K3, IPO4, IPO5, IPO7, IRAK1, IRF2BP1, JPT2, KARS1, KB-1582A10.1, KHSRP,
KLHL14, KPNB1, KRT18P1, LARP1, LLGL1, LMBR1, LMNB2, LRFN4, LRIG2, LRPPRC, LRRC59, MAG, MAGEE2, MAP1LC3BP1, MAPKAP1, MAZ, MBP, MCM10, MCM2, MCM4, MED7, MED8, MFAP3, MMS22L, MOBP,
MRPS10P1, MRPS7, MTERF1, MYBBP1A, MYBL2, NAA10, NACC1, NACC2, NCAPD2, NCAPG2, NELFB, NME2, NME9, NOC2L, NOMO1, NOP56, NSD2, NSUN2, NUAK1, NUP153, NUP188, NUP205, OR10AD1, OR8B5P, PA2G4,
PABPC1, PAQR4, PAQR5, PAQR6, PCDHA3, PCLO, PES1, PEX5L, PGAM5, PHB2, PKP4, PLK4, PMPCB, POLE3, POLR1A, PPP1R14B, PPP5C, PRKDC, PRPF19, PRPF8, PRR11, PRRC2A, PSMC1P12, PTPA, PTPN11,
PYCR2, QSER1, RAB30, RAB43P1, RABGGTB, RABL6, RACGAP1, RAD23B, RBM43P1, RC3H1, RCC2, RDX, RECQL4, RFC3, RFWD3, RLIM, RP1-206D15.5, RP11-115C21.4, RP11-175B9.2, RP11-290L7.3, RP11-315D13.1, RP11-373E16.1, RP11-411B10.4, RP11-423H2.1, RP11-428P16.3,
RP11-504G3.4, RP11-710M11.1, RP4-631H13.6, RPL12, RPL21P116, RPL4, RPL7A, RPL7P21, RPRD1A, RPS10P18, RPS17, RPS2, RPS7, RPSA, RPSAP55, SAPCD2, SEC23B, SENP3, SEPTIN4, SEPTIN8, SERBP1P5, SETP4, SF3B3, SIX5, SLC25A10,
SLC36A1, SLED1, SMARCD2, SMC2, SNHG32, SNX12, SNX33, SP1, SPECC1L, SPINDOC, SRSF9P1, SSRP1, STUB1, SYNJ2, TAOK2, TATDN1P1, TFDP2, TMEM278, TNRC18P1, TOMM40, TOMM70, TRIM28, TRIM37, TTYH2, U2AF2,
UBA2, UBE2M, UBE2O, UBE2S, UBE3C, UBFD1, UBP1, VARS1, VN1R78P, VN1R81P, WDR5, XPOT, YBX1, YKT6, ZBED6, ZBTB12, ZMYND19, ZNF12, ZNF148, ZNF282, ZNF598, ZNF625-ZNF20, ZNF768, ZNF843
